GO term: clathrin binding
Species: Danio rerio
Database: Gene Ontology annotations
Description: Binding to a clathrin heavy or light chain, the main components of the coat of coated vesicles and coated pits, and which also occurs in synaptic vesicles.
Identifier: GO:0030276
Parent terms: is a protein binding
Child terms with annotated genes: clathrin heavy chain binding (2); clathrin light chain binding (4)
Aspect: molecular function
Evidence codes: IBA biological aspect of ancestor; IEA electronic annotation

Genes annotated directly (2):
- tom1l2a (target of myb1 like 2 membrane trafficking protein a): enables, IBA; IEA
- aftpha (aftiphilin a): enables, IEA; IBA

Genes annotated directly: enables, IEA (11):
snap91a, tom1l2b, hip1ra, picalma, si:ch211-200p22.4, wu:fj42b12, hip1, picalmb, aftphb, ap1b1, hip1rb

Genes annotated directly: enables, IBA (4):
dnajc6, epn1a, tom1, epn3b

Further genes annotated to more specific terms (5):
gpr107, cltcl1, cltca, cltcb, caly
